# regulation of axon extension involved in axon guidance (GO:0048841)

Organism: Mus musculus
Source: miEAA, GO Annotations indirect mature

microRNAs (13):
mmu-miR-124-3p, mmu-miR-139-3p, mmu-miR-15a-5p, mmu-miR-194-5p, mmu-miR-1969, mmu-miR-200a-3p, mmu-miR-329-3p, mmu-miR-362-3p, mmu-miR-3967, mmu-miR-466i-3p, mmu-miR-5121, mmu-miR-743a-3p, mmu-miR-743b-3p
